GO term: protein lysine delactylase activity
Species: Xenopus tropicalis
Database: Gene Ontology annotations
Description: Catalysis of the reaction: H2O + N6-lactoyl-L-lysyl-[protein] = (S)-lactate + L-lysyl-[protein].
Identifier: GO:0160216
Parent terms: is a catalytic activity, acting on a protein; is a deacylase activity
Aspect: molecular function
Evidence codes: IEA electronic annotation; ISS sequence or structural similarity

Genes annotated directly (1):
- hdac3 (histone deacetylase 3): enables, ISS; IEA
